microRNA set: RNF138
Species: Homo sapiens
Database: miEAA, miRTarBase mature

microRNAs (41):
hsa-miR-4422 hsa-miR-30d-5p hsa-miR-30a-5p hsa-miR-421 hsa-miR-577 hsa-miR-30e-5p hsa-miR-28-3p hsa-miR-495-3p hsa-miR-7856-5p hsa-miR-3663-3p hsa-miR-2054 hsa-miR-29b-3p hsa-miR-708-3p hsa-miR-206 hsa-miR-30b-5p hsa-miR-1252-3p hsa-miR-513b-3p hsa-miR-767-5p hsa-miR-374c-3p hsa-miR-29a-3p hsa-miR-15a-5p hsa-miR-633 hsa-miR-5688 hsa-miR-195-5p hsa-miR-16-5p
hsa-miR-613 hsa-miR-18b-5p hsa-miR-147a hsa-miR-1-3p hsa-miR-4735-3p hsa-miR-29c-3p hsa-miR-6777-3p hsa-miR-3688-3p hsa-miR-4662a-5p hsa-miR-30c-5p hsa-miR-18a-5p hsa-miR-545-3p hsa-miR-15b-5p hsa-miR-4477b hsa-miR-574-5p hsa-miR-6818-5p
